meiotic spindle assembly
Homo sapiens, Gene Ontology annotations

The aggregation, arrangement and bonding together of a set of components to form the spindle that contributes to the process of meiosis.

Identifier: GO:0090306
Synonyms: spindle assembly involved in meiosis
Parent terms: is a meiotic spindle organization; is a spindle assembly; part of meiotic chromosome segregation
Child terms with annotated genes: spindle assembly involved in female meiosis (8)
Aspect: biological process
Evidence codes: IEA electronic annotation; ISS sequence or structural similarity

Genes annotated directly (2):
- GOLGA2 (golgin A2): involved in, ISS
- WASHC5 (WASH complex subunit 5): involved in, IEA

Further genes annotated to more specific terms (8):
- DCAF13 (DDB1 and CUL4 associated factor 13)
- DDB1 (damage specific DNA binding protein 1)
- NDC80 (NDC80 kinetochore complex component)
- PTEN (phosphatase and tensin homolog)
- SKA1 (spindle and kinetochore associated complex subunit 1)
- SKA2 (spindle and kinetochore associated complex subunit 2)
- SKA3 (spindle and kinetochore associated complex subunit 3)
- TUBB8 (tubulin beta 8 class VIII)
